PCDHA3
Homo sapiens, Enrichr library BioPlex 2017

Set type: proteins that physically interact with the named protein or belong to its complex
Resource: http://bioplex.hms.harvard.edu/

Genes (29):
- CYP51A1 (cytochrome P450 family 51 subfamily A member 1)
- KCNT2 (potassium sodium-activated channel subfamily T member 2)
- PCDHA9 (protocadherin alpha 9)
- ABCB9 (ATP binding cassette subfamily B member 9)
- SLC12A4 (solute carrier family 12 member 4)
- RETSAT (retinol saturase)
- ABHD6 (abhydrolase domain containing 6, acylglycerol lipase)
- TIMCC (TIM double twin CX3C motif chaperone)
- PCDHA10 (protocadherin alpha 10)
- SMPD2 (sphingomyelin phosphodiesterase 2)
- MLYCD (malonyl-CoA decarboxylase)
- LTAP1 (lipid transport auxiliary protein 1)
- NUS1 (NUS1 dehydrodolichyl diphosphate synthase subunit)
- PCDHA11 (protocadherin alpha 11)
- PIGA (phosphatidylinositol glycan anchor biosynthesis class A)
- DHRS7 (dehydrogenase/reductase 7)
- POP4 (POP4 ribonuclease P/MRP subunit)
- ATP13A2 (ATPase cation transporting 13A2)
- GAS6 (growth arrest specific 6)
- MYCBP2 (MYC binding protein 2)
- GHDC (GH3 domain containing)
- TYW1 (tRNA-yW synthesizing protein 1 homolog)
- PCDHA6 (protocadherin alpha 6)
- CNOT9 (CCR4-NOT transcription complex subunit 9)
- PCDHA1 (protocadherin alpha 1)
- ABCD4 (ATP binding cassette subfamily D member 4)
- ATP2A3 (ATPase sarcoplasmic/endoplasmic reticulum Ca2+ transporting 3)
- PCDHGC4 (protocadherin gamma subfamily C, 4)
- TMEM63B (transmembrane protein 63B)
